# positive regulation of mesenchymal cell proliferation involved in ureter development

Organism: Bos taurus
Source: Gene Ontology annotations
Aspect: biological process
Evidence codes: IEA electronic annotation

Any process that activates or increases the frequency, rate or extent of mesenchymal cell proliferation involved in ureter development.

Genes annotated directly (1):
- SHH (sonic hedgehog signaling molecule): involved in, IEA

Identifier: GO:2000729
Parent terms: is a positive regulation of mesenchymal cell proliferation; is a positive regulation of developmental process
Regulates: positively regulates mesenchymal cell proliferation involved in ureter development
